# inflammatory response pathway

Organism: Homo sapiens
Source: Rat Genome Database Pathway Ontology annotations
Evidence codes: ISO sequence orthology; TAS traceable author statement

Inflammation is the cellular response of the innate immune system to infection or injury. Sensing of infection by pattern recognition receptors triggers signaling cascades leading to the expression of mediator genes such as the pro-inflammatory cytokines.

Genes annotated directly (5):
- EDNRB (endothelin receptor type B): ISO PMID:20409845
- A2M (alpha-2-macroglobulin): TAS PMID:11498265
- MAPK8 (mitogen-activated protein kinase 8): ISO PMID:11435459
- EDN1 (endothelin 1): ISO PMID:20409845
- EDNRA (endothelin receptor type A): ISO PMID:20409845

Further genes annotated to more specific terms (246):
ADAM10, ADAM17, AGER, AIM2, AKT1, AKT2, AKT3, ATG12, ATG5, AZI2, BAG4, BIRC2, BIRC3, CARD18, CARD6, CARD8, CARD9, CASP1, CASP10, CASP5, CASP8, CAV1, CCL2, CCL3, CCL4,
CCL5, CD14, CD40, CD80, CD86, CEBPB, CEBPD, CHUK, CRP, CTSK, CXCL1, CXCL10, CXCL11, CXCL2, CXCL8, CXCL9, CYLD, DDX3X, DDX3Y, DHX58, ERBIN, ERC1, FADD, FGG, FOS,
FOXO1, GAB1, GAB2, GRB2, HCK, HMGB1, HSP90AA1, HSP90AB1, HSP90B1, ICAM1, IFIH1, IFNA1, IFNA10, IFNA13, IFNA14, IFNA16, IFNA17, IFNA2, IFNA21, IFNA4, IFNA5, IFNA6, IFNA7, IFNA8, IFNAR1,
IFNAR2, IFNB1, IFNE, IFNK, IFNW1, IKBKB, IKBKE, IKBKG, IL12A, IL12B, IL18, IL1A, IL1B, IL1R1, IL1R2, IL1RAP, IL1RN, IL6, IL6R, IL6ST, IRAK1, IRAK2, IRAK3, IRAK4, IRF1,
IRF3, IRF5, IRF7, ISG15, ITCH, JAK1, JAK2, JUN, JUNB, LBP, LMO4, LY96, MADD, MAP2K1, MAP2K2, MAP2K3, MAP2K4, MAP2K6, MAP2K7, MAP3K1, MAP3K3, MAP3K5, MAP3K7, MAP3K8, MAP4K2,
MAP4K3, MAP4K4, MAP4K5, MAPK1, MAPK10, MAPK11, MAPK12, MAPK13, MAPK14, MAPK3, MAPK9, MAVS, MCL1, MEFV, MITF, MYC, MYD88, NAIP, NFKB1, NFKBIA, NFKBIB, NLRC4, NLRP1, NLRP3, NLRX1,
NOD1, NOD2, NRK, NSMAF, OTUD5, PELI1, PELI2, PELI3, PIAS1, PIAS3, PIK3CA, PIK3CB, PIK3CD, PIK3CG, PIK3R1, PIK3R2, PIK3R3, PIK3R5, PIN1, PRKCD, PRKCI, PRKCZ, PSTPIP1, PTGS2, PTPN11,
PYCARD, PYDC1, RAC1, RACK1, RBCK1, RELA, RFFL, RIGI, RIPK1, RIPK2, RNF11, RNF125, RNF31, SHARPIN, SIGIRR, SIKE1, SMPD1, SMPD2, SOCS3, SOS1, SOS2, SPP1, SQSTM1, STAT1, STAT3,
STING1, SUGT1, TAB1, TAB2, TAB3, TANK, TAX1BP1, TBK1, TBKBP1, TICAM1, TICAM2, TIMP1, TIRAP, TKFC, TLR1, TLR2, TLR3, TLR4, TLR5, TLR6, TLR7, TLR8, TLR9, TMED7-TICAM2, TNF,
TNFAIP3, TNFRSF1A, TNFRSF1B, TNFSF11, TNIK, TOLLIP, TRADD, TRAF1, TRAF2, TRAF3, TRAF5, TRAF6, TRIM25, TRIP6, TXN, TYK2, UBE2N, UBE2V1, UNC93B1, VAV1, XIAP

Identifier: PW:0000024
Parent terms: part of innate immune response pathway
Child terms with annotated genes: pattern recognition receptor mediated signaling pathway (168); pro-inflammatory cytokine mediated pathway (133); receptor for advanced glycation end-products signaling pathway (1)
